Transcription factor: Gtf3c1 (general transcription factor III C 1)
Species: Mus musculus
Database: TransmiR v3, ChIP-seq

Level 1: binding at a predicted promoter (100):
mmu-mir-219b, mmu-mir-6347, mmu-mir-96, mmu-mir-7658, mmu-mir-6369, mmu-mir-17, mmu-mir-6929, mmu-mir-1191b, mmu-mir-331, mmu-mir-3063, mmu-mir-1902, mmu-mir-707, mmu-mir-12206, mmu-mir-1271, mmu-mir-706, mmu-mir-12202, mmu-mir-5104b, mmu-mir-5620, mmu-mir-7235, mmu-mir-6927, mmu-mir-1956, mmu-mir-342, mmu-mir-7047, mmu-mir-8110, mmu-mir-1970c,
mmu-mir-3083b, mmu-mir-3069, mmu-mir-1946b, mmu-mir-5106, mmu-mir-185, mmu-mir-12181, mmu-mir-701, mmu-mir-7012, mmu-mir-12197, mmu-mir-1199, mmu-mir-6951, mmu-mir-3473c, mmu-mir-107, mmu-mir-1231, mmu-mir-138-2, mmu-mir-12180, mmu-mir-183, mmu-mir-12188, mmu-mir-126a, mmu-mir-688, mmu-mir-12201, mmu-mir-5615-1, mmu-mir-7053, mmu-mir-7089, mmu-mir-6236,
mmu-mir-3086, mmu-mir-101c, mmu-mir-1970b, mmu-mir-132, mmu-mir-7085, mmu-mir-19b-1, mmu-mir-6944, mmu-mir-25, mmu-mir-3473d, mmu-mir-7041, mmu-mir-6899, mmu-mir-1893, mmu-mir-5627, mmu-mir-8091, mmu-mir-6995, mmu-mir-762, mmu-mir-12203, mmu-mir-8105, mmu-mir-497b, mmu-mir-6546, mmu-mir-135b, mmu-mir-1945, mmu-mir-92a-1, mmu-mir-18a, mmu-mir-106b,
mmu-mir-7022, mmu-mir-12191, mmu-mir-7682, mmu-mir-3474, mmu-mir-3083, mmu-mir-718, mmu-mir-7048, mmu-mir-12192, mmu-mir-8120, mmu-mir-5135, mmu-mir-3057, mmu-mir-8109, mmu-mir-5119, mmu-mir-9768, mmu-mir-212, mmu-mir-6402, mmu-mir-12193, mmu-mir-19a, mmu-mir-7004, mmu-mir-20a, mmu-mir-486a, mmu-mir-93, mmu-mir-219a-1, mmu-mir-6374, mmu-mir-182

Level 2: binding at a promoter supported by high-throughput data (300):
mmu-mir-5125, mmu-mir-28a, mmu-mir-7082, mmu-mir-6901, mmu-mir-760, mmu-mir-6991, mmu-mir-29b-2, mmu-mir-3473e, mmu-mir-3076, mmu-mir-677, mmu-mir-1960, mmu-mir-7674, mmu-mir-1892, mmu-mir-6930, mmu-mir-1192, mmu-mir-29c, mmu-mir-7070, mmu-mir-1843b, mmu-mir-26a-2, mmu-mir-6958, mmu-mir-7077, mmu-mir-1191a, mmu-mir-3082, mmu-mir-6962, mmu-mir-7a-1,
mmu-mir-7013, mmu-let-7f-1, mmu-mir-6907, mmu-mir-6399, mmu-mir-7069, mmu-mir-705, mmu-mir-6989, mmu-mir-3097, mmu-mir-744, mmu-mir-1943, mmu-mir-7652, mmu-mir-8101, mmu-mir-7116, mmu-mir-6990, mmu-mir-877, mmu-mir-6948, mmu-mir-6403, mmu-mir-1930, mmu-mir-3473f, mmu-mir-7063, mmu-mir-151, mmu-mir-6935, mmu-mir-3068, mmu-mir-702, mmu-mir-3473g,
mmu-mir-32, mmu-mir-709, mmu-mir-2861, mmu-mir-7017, mmu-mir-6952, mmu-mir-7653, mmu-mir-7054, mmu-mir-5131, mmu-mir-5100, mmu-mir-6911, mmu-mir-30e, mmu-mir-1306, mmu-mir-3094, mmu-mir-181d, mmu-mir-7225, mmu-mir-6391, mmu-mir-7030, mmu-mir-350, mmu-mir-16-2, mmu-mir-7666, mmu-mir-1967, mmu-mir-1894, mmu-mir-6994, mmu-mir-6909, mmu-mir-6959,
mmu-mir-5121, mmu-mir-5122, mmu-mir-7659, mmu-mir-6945, mmu-mir-378a, mmu-mir-6934, mmu-mir-7039, mmu-mir-6940, mmu-mir-3087, mmu-mir-687, mmu-mir-6999, mmu-mir-33, mmu-mir-103-1, mmu-mir-704, mmu-mir-320, mmu-mir-7079, mmu-mir-7036a, mmu-mir-6910, mmu-mir-3061, mmu-mir-7064, mmu-mir-5621, mmu-mir-693, mmu-mir-692-1, mmu-mir-6967-2, mmu-mir-7037,
mmu-mir-6516, mmu-mir-6904, mmu-mir-3077, mmu-mir-219c, mmu-mir-31, mmu-mir-343, mmu-let-7d, mmu-mir-1929, mmu-mir-5623, mmu-mir-7015, mmu-mir-6926, mmu-mir-6919, mmu-mir-8097, mmu-mir-1931, mmu-mir-1843a, mmu-mir-5133, mmu-mir-6955, mmu-mir-7236, mmu-mir-7042, mmu-mir-6418, mmu-mir-7021, mmu-mir-3101, mmu-mir-6914, mmu-mir-6925, mmu-mir-6977,
mmu-mir-30c-1, mmu-mir-181c, mmu-mir-27a, mmu-mir-7650, mmu-mir-6997, mmu-mir-7024, mmu-mir-486b, mmu-mir-8108, mmu-mir-7061, mmu-mir-7687, mmu-mir-7045, mmu-mir-700, mmu-mir-7071, mmu-mir-7067, mmu-mir-7032, mmu-mir-140, mmu-mir-7238, mmu-mir-7068, mmu-mir-3098, mmu-mir-7000, mmu-mir-6998, mmu-mir-7078, mmu-mir-3060, mmu-mir-7226, mmu-mir-15b,
mmu-mir-1968, mmu-let-7f-2, mmu-mir-7118, mmu-mir-6371, mmu-mir-6967-1, mmu-mir-6936, mmu-mir-5619, mmu-mir-6964, mmu-mir-7074, mmu-mir-6987, mmu-mir-3064, mmu-mir-5130, mmu-mir-5123, mmu-mir-1927, mmu-mir-26b, mmu-mir-7677, mmu-mir-7020, mmu-mir-7654, mmu-mir-6897, mmu-mir-7033, mmu-mir-7026, mmu-mir-5113, mmu-mir-6988, mmu-mir-6976, mmu-mir-5616,
mmu-mir-3113, mmu-mir-207, mmu-mir-6769b, mmu-mir-7038, mmu-mir-6407, mmu-mir-6915, mmu-mir-98, mmu-mir-7227, mmu-mir-7019, mmu-mir-8104, mmu-mir-7075, mmu-mir-7578, mmu-mir-1982, mmu-mir-7657, mmu-mir-6986, mmu-mir-7219, mmu-mir-7090, mmu-mir-7029, mmu-mir-7036b, mmu-mir-686, mmu-mir-8118, mmu-mir-23a, mmu-mir-7660, mmu-mir-7651, mmu-mir-8093,
mmu-mir-1966, mmu-mir-6931, mmu-mir-7018, mmu-mir-7008, mmu-mir-5128, mmu-mir-664, mmu-mir-5618, mmu-mir-7065, mmu-mir-7081, mmu-mir-326, mmu-mir-3535, mmu-mir-6943, mmu-let-7i, mmu-mir-719, mmu-mir-7016, mmu-mir-3058, mmu-mir-1668, mmu-mir-7092, mmu-mir-7003, mmu-mir-22, mmu-mir-24-2, mmu-mir-7647, mmu-mir-491, mmu-mir-6963, mmu-mir-153,
mmu-mir-1898, mmu-mir-3067, mmu-mir-6975, mmu-mir-7073, mmu-mir-3960, mmu-mir-7006, mmu-mir-128-1, mmu-mir-7028, mmu-let-7a-1, mmu-mir-6956, mmu-mir-3084-2, mmu-mir-186, mmu-mir-6968, mmu-mir-7655, mmu-mir-1955, mmu-mir-5098, mmu-mir-7083, mmu-mir-8094, mmu-mir-7115, mmu-mir-7667, mmu-let-7g, mmu-mir-101b, mmu-mir-7669, mmu-mir-6970, mmu-mir-7087,
mmu-mir-6900, mmu-mir-721, mmu-mir-148a, mmu-mir-8114, mmu-mir-6920, mmu-mir-1947, mmu-mir-3091, mmu-mir-6353, mmu-mir-7231, mmu-mir-6916, mmu-mir-101a, mmu-mir-345, mmu-mir-5132, mmu-mir-7005, mmu-mir-6971, mmu-mir-6993, mmu-mir-7060, mmu-mir-6933, mmu-mir-6898, mmu-mir-7237, mmu-mir-3569, mmu-mir-7031, mmu-mir-546, mmu-mir-8112, mmu-mir-3572,
mmu-mir-1190, mmu-mir-6917, mmu-mir-6965, mmu-mir-6541, mmu-mir-6932, mmu-mir-1938, mmu-mir-1936, mmu-mir-8107, mmu-mir-8102, mmu-mir-6979, mmu-mir-1291, mmu-mir-5134, mmu-mir-3108, mmu-mir-5617, mmu-mir-103-2, mmu-mir-26a-1, mmu-mir-6896, mmu-mir-1957a, mmu-mir-1981, mmu-mir-5101, mmu-mir-6996, mmu-mir-7675, mmu-mir-7049, mmu-mir-3618, mmu-mir-8098
